Disease: Denys-Drash syndrome
Species: Homo sapiens
Database: Alliance of Genome Resources disease annotations
Description: A syndrome that is characterized by the association of diffuse mesangial sclerosis (DMS), male pseudohermaphroditism with a 46,XY karyotype, and nephroblastoma that derives from an abnormality in the WT1 gene (Wilms' tumor suppressor gene).
Identifier: DOID:3764
Synonyms: DDS; Drash syndrome; nephropathy, Wilms tumor, and genital anomalies; pseudohermaphroditism, nephron disorder and Wilms' tumor; Wilms tumor and pseudohermaphroditism; Wilms tumor and pseudo- or true hermaphroditism
Parent terms: is a autosomal dominant disease; is a nephroblastoma; is a syndrome; is a 46, XY Disorders of Sex Development
Evidence codes: IAGP association of genotype and phenotype; IEA electronic annotation

Associated genes (1):
- WT1 (WT1 transcription factor): implicated via orthology, IEA based on Wt1 (Mmu) | implicated, IAGP PMID:12161615; IAGP
